# respiratory gaseous exchange by respiratory system (GO:0007585)

Organism: Rattus norvegicus
Source: miEAA, GO Annotations indirect mature

microRNAs (1):
rno-miR-132-3p
